Organism: Danio rerio
Source: Gene Ontology annotations
Aspect: biological process
Evidence codes: IEA electronic annotation; IGI genetic interaction; IMP mutant phenotype

Genes annotated directly (20):
- kif3b (kinesin family member 3B): acts upstream of or within, IMP PMID:22308397
- irx1a (iroquois homeobox 1a): acts upstream of or within, IMP PMID:21046643
- vax2 (ventral anterior homeobox 2): acts upstream of or within, IGI with ZFIN:ZDB-MRPHLNO-130911-10, ZFIN:ZDB-MRPHLNO-130911-11 PMID:23669349
- suv39h1a (SUV39H1 histone lysine methyltransferase a): acts upstream of or within, IMP PMID:16980612
- ptch1 (patched 1): acts upstream of or within, IMP PMID:22003118
- bcor (BCL6 corepressor): acts upstream of or within, IGI with hdac1, ZFIN:ZDB-MRPHLNO-130911-9 PMID:23669349; IGI with ZFIN:ZDB-GENO-070209-122, ZFIN:ZDB-MRPHLNO-130911-9 PMID:23669349; IGI with ZFIN:ZDB-MRPHLNO-120606-5, ZFIN:ZDB-MRPHLNO-130911-9 PMID:23669349; IGI with ZFIN:ZDB-MRPHLNO-130911-7, ZFIN:ZDB-MRPHLNO-130911-9 PMID:23669349; 1 more
- prkci (protein kinase C, iota): acts upstream of or within, IGI with ZFIN:ZDB-GENO-070514-3, ZFIN:ZDB-MRPHLNO-070511-1 PMID:17223574; IGI with ZFIN:ZDB-MRPHLNO-060118-3, ZFIN:ZDB-MRPHLNO-070511-1 PMID:17223574; IMP PMID:17223574
- atxn7 (ataxin 7): acts upstream of or within, IMP PMID:30445451
- dctn1a (dynactin subunit 1a): acts upstream of or within, IMP PMID:18805097
- alcama (activated leukocyte cell adhesion molecule a): acts upstream of or within, IMP PMID:19107846
- vax1 (ventral anterior homeobox 1): acts upstream of or within, IGI with ZFIN:ZDB-MRPHLNO-130911-10, ZFIN:ZDB-MRPHLNO-130911-11 PMID:23669349
- pals1a (protein associated with LIN7 1, MAGUK p55 family member a): acts upstream of or within, IMP PMID:18628301
- dnmt3bb.2 (DNA methyltransferase 3 beta, tandem duplicate b.2): acts upstream of or within, IMP PMID:19946145
- stat3 (signal transducer and activator of transcription 3 (acute-phase response factor)): acts upstream of or within, IMP PMID:23300608
- prox1a (prospero homeobox 1a): involved in, IEA
- tbx5a (T-box transcription factor 5a): acts upstream of or within, IGI with ZFIN:ZDB-MRPHLNO-060328-2, ZFIN:ZDB-MRPHLNO-130123-3 PMID:24759614
- bcl6aa (BCL6 transcription repressor aa): acts upstream of or within, IGI with hdac1, ZFIN:ZDB-MRPHLNO-130911-7 PMID:23669349; IGI with ZFIN:ZDB-MRPHLNO-130911-7, ZFIN:ZDB-MRPHLNO-130911-9 PMID:23669349; IMP PMID:23669349
- hdac1 (histone deacetylase 1): acts upstream of or within, IGI with ZFIN:ZDB-MRPHLNO-130911-7 PMID:23669349; IGI with ZFIN:ZDB-MRPHLNO-130911-9 PMID:23669349; IMP PMID:23669349
- dnmt1 (DNA methyltransferase 1): acts upstream of or within, IMP PMID:16980612
- rnf2 (ring finger protein 2): acts upstream of or within, IGI with ZFIN:ZDB-MRPHLNO-120606-5, ZFIN:ZDB-MRPHLNO-130911-9 PMID:23669349

Further genes annotated to more specific terms (68):
insm1a, cep76, egr1, tapt1b, znf644b, cdhr1a, foxc1a, znf644a, nr2e3, med24, synj1, cdk5r1b, bbs9, gmds, med27, tapt1a, rx2, mafba, gle1, xirp1, ush2a, ttll11, foxc1b, lhx1a, fgf8a,
cep290, tbx2b, popdc1, gfap, ush1c, rpgrb, bbs4, adamts10, meis1b, pbx2, dctn1b, tbcd, sema4aa, rx1, wfs1b, atp6v0ca, cdh2, gdf6a, rp2, poc1b, lamb4, sigmar1, prom1a, fgf3, dusp26,
cacna2d4b, chd7, tatdn1, rpgrip1, atoh7, eys, abhd12, reep6, wfs1a, cacna2d4a, foxn4, top2b, ipo13b, toporsa, pax6a, wrap73, atp6v0e1, sfrp1a

GO term: retina morphogenesis in camera-type eye
The process in which the anatomical structure of the retina is generated and organized.
Identifier: GO:0060042
Synonyms: retina morphogenesis in camera-style eye; retinogenesis
Parent terms: is a anatomical structure morphogenesis; part of camera-type eye morphogenesis; part of retina development in camera-type eye
Child terms with annotated genes: retina layer formation (38); embryonic retina morphogenesis in camera-type eye (16); camera-type eye photoreceptor cell differentiation (27)
